# negative regulation of centrosome duplication

Organism: Homo sapiens
Source: Harmonizome dataset GO Biological Process Annotations 2015
Set type: biological process

Any process that decreases the frequency, rate or extent of centrosome duplication. Centrosome duplication is the replication of a centrosome, a structure comprised of a pair of centrioles and peri-centriolar material from which a microtubule spindle apparatus is organized. (Gene Ontology, GO_0010826)

Genes (8):
- TMEM67 (transmembrane protein 67)
- CCNF (cyclin F)
- NPM1 (nucleophosmin 1)
- CDK5RAP2 (CDK5 regulatory subunit associated protein 2)
- CHMP2A (charged multivesicular body protein 2A)
- BRCA1 (BRCA1 DNA repair associated)
- TRIM37 (tripartite motif containing 37)
- NUBP1 (NUBP iron-sulfur cluster assembly factor 1, cytosolic)

Link: http://amigo.geneontology.org/amigo/term/GO:0010826
